Set: pteridine-containing compound biosynthetic process
Species: Homo sapiens
Database: Harmonizome dataset GO Biological Process Annotations
Description: The chemical reactions and pathways resulting in the formation of any compound containing pteridine (pyrazino(2,3-dipyrimidine)), e.g. pteroic acid, xanthopterin and folic acid. (Gene Ontology, GO_0042559)
Link: http://amigo.geneontology.org/amigo/term/GO:0042559
Set type: biological process
Association: gene-biological process associations from curated gene annotations
Measurement: association by literature curation

Genes (16):
- ATIC (5-aminoimidazole-4-carboxamide ribonucleotide formyltransferase/IMP cyclohydrolase)
- DHFR (dihydrofolate reductase)
- DHFR2 (dihydrofolate reductase 2)
- FPGS (folylpolyglutamate synthase)
- GART (phosphoribosylglycinamide formyltransferase, phosphoribosylglycinamide synthetase, phosphoribosylaminoimidazole synthetase)
- GCH1 (GTP cyclohydrolase 1)
- MTHFD1 (methylenetetrahydrofolate dehydrogenase, cyclohydrolase and formyltetrahydrofolate synthetase 1)
- MTHFD1L (methylenetetrahydrofolate dehydrogenase (NADP+ dependent) 1 like)
- MTHFD2 (methylenetetrahydrofolate dehydrogenase (NADP+ dependent) 2, methenyltetrahydrofolate cyclohydrolase)
- MTHFD2L (methylenetetrahydrofolate dehydrogenase (NADP+ dependent) 2 like)
- NIF3L1 (NGG1 interacting factor 3 like 1)
- PCBD1 (pterin-4 alpha-carbinolamine dehydratase 1)
- PCBD2 (pterin-4 alpha-carbinolamine dehydratase 2)
- PTS (6-pyruvoyltetrahydropterin synthase)
- QDPR (quinoid dihydropteridine reductase)
- SPR (sepiapterin reductase)
